Organism: Homo sapiens
Source: Harmonizome dataset GO Molecular Function Annotations 2023
Set type: molecular function
Association: gene-molecular function associations from curated gene annotations
Measurement: association by literature curation

Genes (12):
MTMR7, MTMR3, PTEN, SYNJ1, SYNJ2, MTMR1, MTMR6, SACM1L, MTMR4, MTMR2, MTM1, MTMR14

Gene list: phosphatidylinositol-3-phosphate phosphatase activity
Catalysis of the reaction: 1-phosphatidyl-1D-myo-inositol 3-phosphate + H2O = 1-phosphatidyl-1D-myo-inositol + phosphate. (Gene Ontology, GO_0004438)
Link: http://amigo.geneontology.org/amigo/term/GO:0004438
